Organism: Homo sapiens
Source: GenCC gene-disease validity submissions

Genes (1):
- PROZ (protein Z, vitamin K dependent plasma glycoprotein): limited (unknown, Labcorp Genetics (formerly Invitae)) PMID:15626740 PMID:15638861

Disease: protein Z deficiency
Identifier: MONDO:0013532
